CLCN3
Homo sapiens, Harmonizome dataset Pathway Commons Protein-Protein Interactions

chloride channel, voltage-sensitive 3. This gene encodes a member of the voltage-gated chloride channel (ClC) family. The encoded protein is present in all cell types and localized in plasma membranes and in intracellular vesicles. It is a multi-pass membrane protein which contains a ClC domain and two additional C-terminal CBS (cystathionine beta-synthase) domains. The ClC domain catalyzes the selective flow of Cl- ions across cell membranes, and the CBS domain may have a regulatory function. This protein plays a role in both acidification and transmitter loading of GABAergic synaptic vesicles, and in smooth muscle cell activation and neointima formation. This protein is required for lysophosphatidic acid (LPA)-activated Cl- current activity and fibroblast-to-myofibroblast differentiation. The protein activity is regulated by Ca(2+)/calmodulin-dependent protein kinase II (CaMKII) in glioma cells. Multiple alternatively spliced transcript variants encoding different isoforms have been identified. [provided by RefSeq, Aug 2011] (NCBI Entrez Gene Database, 1182)

Link: http://www.ncbi.nlm.nih.gov/gene/1182
Set type: interacting protein
Association: protein-protein associations from low-throughput or high-throughput protein-protein interaction data
Measurement: association by data aggregation

Genes (10):
- MAX (MYC associated transcriptional regulator X)
- NHERF1 (NHERF family PDZ scaffold protein 1)
- CAMK2A (calcium/calmodulin dependent protein kinase II alpha)
- TAF1 (TATA-box binding protein associated factor 1)
- HNF4A (hepatocyte nuclear factor 4 alpha)
- ONECUT1 (one cut homeobox 1)
- GOPC (golgi associated PDZ and coiled-coil motif containing)
- PDZK1 (PDZ domain containing 1)
- MYC (MYC proto-oncogene, bHLH transcription factor)
- CFTR (CF transmembrane conductance regulator)
